Set: circulatory
Species: Homo sapiens
Database: Harmonizome dataset GeneRIF Biological Term Annotations
Set type: biological term
Association: gene-biological term associations from literature-supported statements describing functions of genes
Measurement: association by literature curation

Genes (36):
ACE ADIPOQ AMPD1 AQP2 CGA CGB3 CXCL8 EPO ETV6 FABP3 FSHB FST GPX1 HAMP IL10 IL17F IL4 IL6 LEPR LHB LMNA MIR145 MIR146A MMP2 NHERF1
NPPB NTRK2 PENK PLA2G5 RETN ROCK2 SCD SOD3 SPTB TNF VEGFA
